Disease: obstructive sleep apnea
Species: Rattus norvegicus
Database: Alliance of Genome Resources disease annotations
Description: A sleep apnea that is characterized by repeated collapse and obstruction of the upper airway during sleep, which results in reduced airflow (hypopnea) or complete airflow cessation (apnea), oxygen desaturation, and arousals from sleep.
Identifier: DOID:0050848
Synonyms: obstructive sleep apneas; obstructive sleep apnea syndrome; OSAHS; Sleep Apnea Hypopnea Syndrome; upper airway resistance sleep apnea syndrome
Parent terms: is a sleep apnea
Evidence codes: IEA electronic annotation; IEP expression pattern; IMP mutant phenotype

Associated genes (59):
- Bmp7 (bone morphogenetic protein 7): implicated via orthology, IEA based on Bmp7 (Mmu)
- Rela (RELA proto-oncogene, NF-kB subunit): marker via orthology, IEA based on RELA (Hsa)
- Abcb1a (ATP binding cassette subfamily B member 1A): marker, IEP PMID:19323616
- Ptgs2 (prostaglandin-endoperoxide synthase 2): marker via orthology, IEA based on PTGS2 (Hsa)
- Hp (haptoglobin): marker via orthology, IEA based on HP (Hsa)
- Il1rl1 (interleukin 1 receptor-like 1): marker via orthology, IEA based on IL1RL1 (Hsa)
- Ghrl (ghrelin and obestatin prepropeptide): marker, IEP PMID:26943473
- Ace (angiotensin I converting enzyme): marker, IEP PMID:24775918 | implicated via orthology, IEA based on ACE (Hsa)
- Ltc4s (leukotriene C4 synthase): marker via orthology, IEA based on LTC4S (Hsa)
- Bdnf (brain-derived neurotrophic factor): implicated via orthology, IEA based on BDNF (Hsa)
- Nos2 (nitric oxide synthase 2): marker via orthology, IEA based on NOS2 (Hsa)
- Muc1 (mucin 1, cell surface associated): marker via orthology, IEA based on MUC1 (Hsa)
- Adrb1 (adrenoceptor beta 1): implicated via orthology, IEA based on ADRB1 (Hsa)
- Il10 (interleukin 10): marker, IEP PMID:22143914
- Cyba (cytochrome b-245 alpha chain): marker via orthology, IEA based on CYBA (Hsa)
- Il6 (interleukin 6): marker via orthology, IEA based on IL6 (Hsa)
- Hmox1 (heme oxygenase 1): marker via orthology, IEA based on HMOX1 (Hsa)
- Nos3 (nitric oxide synthase 3): implicated via orthology, IEA based on NOS3 (Hsa) | marker via orthology, IEA based on NOS3 (Hsa)
- Il33 (interleukin 33): marker via orthology, IEA based on IL33 (Hsa)
- Ntrk1 (neurotrophic receptor tyrosine kinase 1): marker via orthology, IEA based on NTRK1 (Hsa)
- Tardbp (TAR DNA binding protein): marker via orthology, IEA based on TARDBP (Hsa)
- Mmp9 (matrix metallopeptidase 9): marker via orthology, IEA based on MMP9 (Hsa) | implicated via orthology, IEA based on MMP9 (Hsa)
- Abcb1b (ATP-binding cassette, sub-family B member 1B): marker, IEP PMID:19323616
- Ngf (nerve growth factor): marker via orthology, IEA based on NGF (Hsa)
- Nr3c1 (nuclear receptor subfamily 3, group C, member 1): marker via orthology, IEA based on NR3C1 (Hsa)
- Sftpb (surfactant protein B): marker via orthology, IEA based on SFTPB (Hsa)
- Slc6a4 (solute carrier family 6 member 4): implicated via orthology, IEA based on SLC6A4 (Hsa)
- Lepr (leptin receptor): implicated via orthology, IEA based on LEPR (Hsa)
- Hbbl1 (hemoglobin subunit beta like 1): implicated via orthology, IEA based on HBB (Hsa)
- Cysltr2 (cysteinyl leukotriene receptor 2): marker via orthology, IEA based on CYSLTR2 (Hsa)
- Lbp (lipopolysaccharide binding protein): marker via orthology, IEA based on LBP (Hsa)
- Ccl12 (C-C motif chemokine ligand 12): marker via orthology, IEA based on CCL2 (Hsa)
- Nrg1 (neuregulin 1): implicated via orthology, IEA based on NRG1 (Hsa)
- Mapt (microtubule-associated protein tau): marker via orthology, IEA based on MAPT (Hsa)
- Hcrt (hypocretin neuropeptide precursor): marker via orthology, IEA based on HCRT (Hsa)
- Edn1 (endothelin 1): marker, IEP PMID:19358946 | implicated via orthology, IEA based on EDN1 (Hsa)
- Vdr (vitamin D receptor): implicated via orthology, IEA based on VDR (Hsa)
- Lep (leptin): marker via orthology, IEA based on LEP (Hsa)
- Tnf (tumor necrosis factor): implicated via orthology, IEA based on TNF (Hsa) | marker via orthology, IEA based on TNF (Hsa)
- Ednra (endothelin receptor type A): implicated via orthology, IEA based on EDNRA (Hsa) | marker, IEP PMID:19358946
- Ptx3 (pentraxin 3): marker via orthology, IEA based on PTX3 (Hsa)
- Adora1 (adenosine A1 receptor): implicated, IMP PMID:18787037
- Tnfrsf1a (TNF receptor superfamily member 1A): marker via orthology, IEA based on TNFRSF1A (Hsa)
- Pla2g7 (phospholipase A2 group VII): marker via orthology, IEA based on PLA2G7 (Hsa)
- Icam1 (intercellular adhesion molecule 1): marker via orthology, IEA based on ICAM1 (Hsa)
- Serpine1 (serpin family E member 1): marker via orthology, IEA based on SERPINE1 (Hsa)
- Crp (C-reactive protein): implicated via orthology, IEA based on CRP (Hsa)
- Cxcl6 (C-X-C motif chemokine ligand 6): marker via orthology, IEA based on CXCL6 (Hsa)
- Ghsr (growth hormone secretagogue receptor): marker, IEP PMID:26943473
- Hbb-bt (hemoglobin, beta adult t chain): implicated via orthology, IEA based on HBB (Hsa)
- Gc (vitamin D binding protein): implicated via orthology, IEA based on GC (Hsa)
- App (amyloid beta precursor protein): marker via orthology, IEA based on APP (Hsa)
- Hbb-b1 (hemoglobin, beta adult major chain): implicated via orthology, IEA based on HBB (Hsa)
- Ccl2 (C-C motif chemokine ligand 2): marker via orthology, IEA based on CCL2 (Hsa)
- Ccl5 (C-C motif chemokine ligand 5): marker via orthology, IEA based on CCL5 (Hsa)
- Il1b (interleukin 1 beta): marker via orthology, IEA based on IL1B (Hsa) | marker, IEP PMID:19342292
- Ghrh (growth hormone releasing hormone): marker via orthology, IEA based on GHRH (Hsa)
- Ctss (cathepsin S): marker via orthology, IEA based on CTSS (Hsa)
- Cysltr1 (cysteinyl leukotriene receptor 1): marker via orthology, IEA based on CYSLTR1 (Hsa)
